skeletal muscle tissue development
Homo sapiens, miEAA, miRPathDB GO Biological process mature

microRNAs (17):
hsa-miR-29b-3p hsa-miR-200c-3p hsa-miR-128-3p hsa-miR-125a-5p hsa-miR-128-1-5p hsa-miR-9-5p hsa-miR-3201 hsa-miR-4791 hsa-miR-29a-3p hsa-miR-27b-3p hsa-miR-4260 hsa-miR-145-5p hsa-miR-590-5p hsa-miR-339-3p hsa-miR-27a-3p hsa-miR-6872-5p hsa-miR-574-3p
